Organism: Homo sapiens
Source: Harmonizome dataset GO Cellular Component Annotations 2025
Set type: cellular component
Association: gene-cellular component associations from curated gene annotations
Measurement: association by literature curation

Genes (36):
SART1, PRPF3, SNU13, SNRPA, CD2BP2, SNRPD2, SNRPF, SNRPE, PRPF18, LSM5, TXNL4A, DDX23, LSM3, SNRPN, USP39, SNRPB, PPIH, SNRNP40, PRPF8, LSM6, SNRNP200, LSM8, PRPF6, SART3, TXNL4B,
PRPF31, EFTUD2, LSM7, PRPF4, RBM42, SNRPD3, SNRNP27, SNRPG, ZMAT2, LSM2, LSM4

Gene list: spliceosomal tri-snRNP complex
A spliceosomal snRNP complex containing U4 and U6 (or U4atac and U6atac) snRNAs and U5 snRNAs and associated proteins. (Gene Ontology, GO_0097526)
Link: http://amigo.geneontology.org/amigo/term/GO:0097526
